spermatogenic failure 26
Mus musculus, Alliance of Genome Resources disease annotations

A spermatogenic failure due to acephalic spermatozoa that is characterized by acephalic spermatozoa due to breakage at the midpiece of the sperm that has material basis in homozygous or compound heterozygous mutation in the TSGA10 gene on chromosome 2q11.2.

Identifier: DOID:0111924
Synonyms: SPGF26; TSGA10-RELATED CONDITION
Parent terms: is a autosomal recessive disease; is a male infertility due to acephalic spermatozoa
Evidence codes: IEA electronic annotation

Associated genes (1):
- Tsga10 (testis specific 10): implicated via orthology, IEA based on TSGA10 (Hsa)
